Gene set: pdlim7
Organism: Homo sapiens
Source: Harmonizome dataset GeneRIF Biological Term Annotations
Set type: biological term
Association: gene-biological term associations from literature-supported statements describing functions of genes
Measurement: association by literature curation
PDZ and LIM domain 7 (enigma). The protein encoded by this gene is representative of a family of proteins composed of conserved PDZ and LIM domains. LIM domains are proposed to function in protein-protein recognition in a variety of contexts including gene transcription and development and in cytoskeletal interaction. The LIM domains of this protein bind to protein kinases, whereas the PDZ domain binds to actin filaments. The gene product is involved in the assembly of an actin filament-associated complex essential for transmission of ret/ptc2 mitogenic signaling. The biological function is likely to be that of an adapter, with the PDZ domain localizing the LIM-binding proteins to actin filaments of both skeletal muscle and nonmuscle tissues. Alternative splicing of this gene results in multiple transcript variants. [provided by RefSeq, Jul 2008] (NCBI Entrez Gene Database, 9260)

Genes (3):
- KAT5 (lysine acetyltransferase 5)
- PDLIM7 (PDZ and LIM domain 7)
- PRKCA (protein kinase C alpha)
